# increased protein oligomerization

Organism: Schizosaccharomyces pombe
Source: PomBase single-locus phenotype annotations

A cellular process phenotype observed in the vegetative growth phase of the life cycle in which protein oligomerization is increased.

Genes whose perturbation gives this phenotype (1):
- rmt1 (protein arginine N-methyltransferase Rmt1): rmt1delta (deletion, Western blot assay) PMID:17213188

Identifier: FYPO:0006127
Synonyms: increased protein oligomerization during vegetative growth
Parent terms: is a abnormal protein oligomerization
